# PMC3164457__F5

Organism: Homo sapiens
Source: Harmonizome dataset PFOCR Pathway Figure Associations 2023
Set type: pathway

Mi-2/NuRD complex depletion in germinal center B cells leads to alterations in chromatin, checkpoint activation, and delayed progression through S phase (Pathway Figure Optical Character Recognition, )

Genes (7):
ATM, CDC25A, CDC45, CDK2, CHD4, RAD51, SETDB1

Study: PMC3164457
Link: https://pfocr.wikipathways.org/figures/PMC3164457__F5.html
